GO term: postsynaptic specialization assembly
Species: Sus scrofa
Database: Gene Ontology annotations
Description: The aggregation, arrangement and bonding together of a set of components to form a postsynaptic specialization, a region that lies adjacent to the cytoplasmic face of the postsynaptic membrane.
Identifier: GO:0098698
Parent terms: is a organelle assembly; is a postsynaptic specialization organization; part of postsynapse assembly
Child terms with annotated genes: postsynaptic density assembly (5)
Aspect: biological process
Evidence codes: IEA electronic annotation

Genes annotated directly: involved in, IEA (4):
- CRKL (CRK like proto-oncogene, adaptor protein)
- NLGN1 (neuroligin 1)
- CRK (CRK proto-oncogene, adaptor protein)
- NTNG2 (netrin G2)

Further genes annotated to more specific terms (5):
A0A287A4G3 C1QL2 C1QL3 NRXN1 NRXN3
